# enhancer sequence-specific DNA binding (GO:0001158)

Organism: Danio rerio
Source: FishEnrichr library GO Molecular Function 2018
Set type: genes annotated to a Gene Ontology molecular function

Genes (19):
bach2a bach2b foxn4 hoxa5a hoxb5a hoxb5b hoxb6a hoxb6b hoxb7a hoxc5a hoxc6a hoxc6b klf6a klf7b nfyba nfybb twist1b yy1a yy1b
